Organism: Homo sapiens
Source: Harmonizome dataset Allen Brain Atlas Adult Human Brain Tissue Gene Expression Profiles (part 2 of 2)
Set type: tissue
Association: gene-tissue associations by differential expression of gene across tissues
Measurement: gene expression by microarray

High expression, continued:
RPH3AL TBC1D8 CLN3 TAS2R46 CLASRP MOSPD3 TBC1D20 ING4 ZCCHC3 ZNF234 H3C3 DEDD2 FANCB OGA RPS3 PAX2 GPR158 MTF2 RFLNA ZNF177 RHOD RAD52 NELFA KRABD2 ZNF407
SPRR4 ZNF302 ZNF830 POLDIP3 TEKT3 AUP1 CAMSAP1 TERF1 ESPN H4C14 VPS72 XRN1 H3P6 LOC100286946 CRTC3 ZNF248 ANKRD13B MRGPRF NCAPD3 TSPAN5 TSPAN9 ELMO2 DEK LOC729915 DUSP4
BDP1 NUP155 CARMIL2 MICU1 CA9 FNBP1 CARD16 SDR39U1 LGALS12 TIMELESS SLC15A4 ZNF230 TRIM13 DNAAF10 EMSY RAVER2 METTL27 TRAF2 BTD TIMM9 PPM1J PCDHA8 CPSF1 SYNCRIP CLMP
RBMXL1 ZNF638 TSNARE1 CHN2 TMEM116 TBC1D16 TIMP4 WSCD2 LOC100129478 KMT2E PIWIL4 CD14 PTGES2 ANKFY1 TAS2R10 PRECSIT PQBP1 CNOT6 ZNF554 ELP5 CADM3 CYC1 TMEM138 RCOR1 SFMBT1
NGDN TRMT2A CCNE1 POLR1D FASN SPSB3 ZNF280D URGCP NOL11 ANGEL2 TARBP2 H3-5 IK SPRYD4 SIRT7 RINL ACSM1 GNB5 RAB23 ZP1 BIVM SOCS5 HLA-DPB2 MRPS5 ZNF354B
OSBP2 CDC42EP4 CNNM3 LRRC37B HECTD4 ADAM22 MARCHF9 KDM4D SCGN DNAJC12 SLIT3 ZSCAN21 CCT8 POLR2I NKAIN1 RPAP2 PURG EIF2B3 MAGOH DIPK2A PNPLA2 TDRKH WDR97 SLC35A3 TRIM4
TTC33 ANP32A TAS2R45 PLCB4 PRPF38A ACBD3 RIMS1 RIPK3 CCDC117 CAND1 POLD2 CCDC120 PEX13 SULT1A1 SKI METTL13 ZBTB18 HDDC2 PUDP SUSD6 KLHL17 RASL11A UTP14C THRSP NPIPA5
ZSCAN25 LOC730153 RPA1 JMJD1C FGL2 SECISBP2 KLHL31 CASP6 KAT7 KLRA1P PREB CENPC DDHD1 NT5C3A TCAM1P RPL15 MTRF1L FOXRED1 FAAH2 CHD4 IRF2BP2 KTI12 SPINT3 NAXD GOLGA4
GPR174 ZNF343 UBE2G2 GALNS UNK H2AZ1 ACAD8 CGRRF1 PLCL2 ZNF300P1 PAFAH1B3 FCRL6 H2BC5 TRIM3 MMS19 SYT9 GPAT4 NDUFC1 ZNF350 GLI1 TOB2P1 FIRRM TXNL4B SMAD4 SHANK3
KSR2 PCP2 CCDC51 DDX23 CARMIL1 FAM180A RHOT2 NBPF11 ZNF430 HYI TMEM266 KRTAP6-2 ZFP14 SLC75A1 USP34 ALDH1A1 ZNF764 ERVW-1 NUP62 LOC646127 LINC00623 ZNF550 CFAP53 ZNF521 TGFB1I1
IRF7 EZH1 PRR3 SHMT2 SRRM1 RMDN3 CDC34 LEO1 LTBP3 RNF168 OIP5 RBMX2 STAG1 CREB3L4 CDAN1 ZDHHC21 LOC100129138 DDX47 CCHCR1 BTF3P11 TPM1 C2CD3 ZNF160 CYB5A GOLGA2P5
KNTC1 VPS26A STRIP1 SON PHC3 CAPRIN2 NFKBIL1 RAD23B VPS37D ZNF318 PTPN4 NACA DGKA ACVR2B KRT8P45 GDF10 RPS6KA1 RPS9 RBM4 MICU3 ZNF137P PTH2 SCN2A PYGO1 FEM1C
CSK KLK8 LOC441268 MDK MINDY2 ZKSCAN8 INPP5B MKRN1 ASB3 ATRIP ERCC4 LCAT ZNF175 QSOX2 DPEP1 PRR11 LGALSL APOO DENND6A TINF2 LINC00667 ITGA3 HMCN2 POLR2D ADAT2
ZNF780A LYSMD3 KRT18 SOX12 SSC5D METTL25B GALNT5 SSNA1 HNRNPA3P1 EPCIP-AS1 MAP3K9 CWF19L1 FRS3 ARHGEF33 RAX2 SLC66A1 PCSK9 PLG HOOK1 PDE6D FXR2 RBM15 PCDHGB4 POLR1B ZNF519
PLA2G2C ERCC5 LONRF3 CYP39A1 WWOX TNRC6A ANO8 ANPEP BTNL2 THAP3 RBKS CRHR1 SYCP2 SPOP HCFC1 DDX21 DENND4C NCOA1 PTPN12 USPL1 GTF2E2 PRKRA GPN3 LIN7A TSSC4
ZNF585A BRCC3 HELLS ZNF337 MED22 ZNF574 RUFY2 RICTOR EIF2S2 MLXIPL CDR2L RNF216 ANKRD10 H4C1 MAPK15 SLC25A17 GPBP1 SLC22A14 U2AF1L4 ZNF180 USP15 POU5F1 TUBGCP4 KCNK10 PHB2
ZNF501 VPS33B

Low expression (2383):
CIMIP5, TMEM171, CDK6, C1QL2, LOC100289058, MRO, MGC2889, SOX6, FYCO1, DCX, GPR17, STON2, HPGD, EPCAM, NKAIN3, CENPE, TP53I13, PPP1R3C, C1QL1, ADCY7, ITM2C, CRISPLD1, RXRA, DHRS3, KLRC4,
EYA4, NR2E1, EGLN3, ZFHX4-AS1, RAPGEF3, IGSF11, CXCL14, PDE8A, ARID5B, FGD4, PDGFRA, SLC2A5, TMEM86A, RXRG, NTSR2, SLC14A1, DAAM2, ZC3HAV1, MT1M, FOXO1, KCNB2, PCDH17, OLR1, CDC14A, KIF19,
POPDC1, DNAH7, MYBPC1, FCGR1BP, MT2A, NWD1, UBE2L3, PDK4, PCDH11Y, POU2AF3, FTHL17, KCNJ2, ANGPTL4, SP140, OLIG1, LUZP2, PCDH7, TAFA4, APLF, PLAAT2, APCDD1, ITPR2, PKD1L2, FERMT1, PCLAF,
EZR, APBB2, ACSS3, GSTT2, DSC2, COL11A1, ANO2, CYP1B1-AS1, KCNK2, INSYN2B, PPP2R5A, ARRDC4, POU3F2, GRID1, DACH2, SLITRK1, THBS4, LOC150519, ACY3, SH3RF1, RLBP1, FRK, MAOB, MT1L, TBL1Y,
C1RL, SPTBN1, PLPPR1, PTPN13, CCND1, FGD3, SLITRK2, SASH1, GRAMD1C, TNFSF13, BCL2, CEP41, CD38, CTTNBP2, ZEB2, LHX2, AQP4, SERINC5, AKAP19, B3GAT2, MAPKAPK3, E2F1, CDH11, EPB41L2, GPR37,
SLC25A18, PMP2, KLRC2, PRELID2, TTF2, KCNA4, SHROOM2, GPAM, FTL, ACBD5, S100A1, SEMA4A, EYA1, PLPPR5, ROPN1L, CD27, RANBP3L, EYA2, WNT10B, CAT, FAM225B, SHC4, ZC3HAV1L, PLXDC2, PRDM16-DT,
VRK2, TBL1X, MGC16025, SECISBP2L, CPO, MARCHF1, FAT4, TMSB4Y, ZNF366, RAB6A, PXDNL, THEMIS2, CRYGA, DCC, GABRA5, HSP90AA1, DLL1, ADRB2, GLUD1, RAB3IL1, CABLES1, DIO2, ACADL, CYB5R5, PSAT1,
CFAP221, CFAP276, PHGDH, NT5E, SEMA6D, MT1E, ATP13A5, MAP4K4, MOCS1, MT1G, SLC35A2, ATP6V0A4, TRIM49, SDC3, NR2F2, LGALS9B, PEBP4, ARHGAP42, CSF1R, DPYD, DISC1, GNA14, EDIL3, MFSD2A, LACC1,
IFT70A, LOC727803, PAPSS1, GPR149, FAM171A1, LOC100289350, ANKRD30BL, CPNE4, SILC1, C10orf105, IMPA2, HTRA1, SEC14L2, ATP2C2, FAF1, SLC2A4, DSCAM, OSBPL10, ARAP2, MBNL3, SPX, SOX10, HYCC1, ACAA2, HSP90B1,
BMP7, OVOS1P, SAPCD2, SALL1, IFT80, SMOC1, HTR4, L3MBTL4, AMOT, HTR7, CDH8, LOC441601, GLUD2, DIPK1A, KIF6, ERMAP, CDH2, ALK, PLAAT4, NDRG1, TNIK, PCDH11X, DGAT2, SLC15A2, FARP1,
TRUB1, LHFPL3, TRIM14, MKRN3, PALLD, NPHS2, SLC39A12, SELENBP1, CST5, SUCLG2, DNALI1, COL12A1, LOC441454, TGFB2, TMEM150C, PRDX6, GRIA3, NR0B1, PPP2R3A, SGK3, CCDC158, KCNH8, GNPDA1, FZD5, BDH2,
EPHA5-AS1, MAPRE2, ATP8A1, DNAAF19, ADAMTS19, MTTP, CTSO, F3, LOC100288929, TM7SF2, FBXO32, MDFIC, SESN3, DRC11, DCLK2, CC2D2B, ELFN2, MT1B, PDE8B, FAM124A, ITGA9, ERBIN, ASAP3, SHROOM4, PDYN,
CHI3L1, EGR3, IFI44, ITGB8, KLRC3, SFRP2, PRRG1, TCL1B, TLR3, TGFBR3, WDR35, C1orf198, HSDL2, FTH1P20, RIN2, BZW1, POU3F1, TRAM2-AS1, GVINP1, ISOC1, CXADR, LRP5L, RAB10, CDRT15P3, ALDH4A1,
CD84, SNTA1, SCARB2, GDPD2, SAMD5, SPATA22, MLF1, SLC24A4, HES1, BCAN, RALA, SNORC, TEX15, SLC7A7, SIRPG, PXDN, NFASC, TJP1, FRG1BP, C1orf52, TNFRSF1A, MRC2, MGAT4C, SOX11, LAMP2,
CIMAP3, RNF141, TOX, TTN, CHMP2B, GALNT10, IQCH, SLC24A1, KIAA1671, LOC100129781, SRI, AMZ1, HMG20B, TMED5, ANKRD45, MYCNOS, IFT70B, CRHBP, TMOD2, VMA21, TAFA1, ANO3, LILRA1, ZMYM2, SLC25A33,
NPY5R, GPR88, BTG3, DIPK1C, FAM13C, VSTM2A, TMEM123, NNT, SOX2-OT, SLC44A5, PLEKHA2, SNX22, TENM4, C4orf50, SYT6, LINC01551, CD22, ARPC5, TNFRSF10B, TRIP12, ULK4, AKIRIN2, OLIG2, RAB27B, ATP13A4,
LOC729683, SOX8, NDST1, NKG7, SH3BGRL, REST, GCLC, GUF1, EMX2OS, CHRNA7, HPSE2, GRAMD2B, CTSV, KICS2, PPP1R2B, SP110, SOX5, POPDC3, RASSF5, CFAP73, TSPAN6, NMI, STX17, TMEM132B, FTH1,
LOC442113, FIGN, P3H2, MCTP2, BRINP2, BATF2, SPATA6, SLCO1A2, NOTCH1, PPP1R3G, GEN1, LOC100129361, ENKUR, CSDE1, MIR663AHG, ARHGEF6, ANKRD33B, BCAP31, RHOU, CRYBG3, C21orf91, BMP2, VAV1, STAT4, SYT17,
PTAFR, FGF1, ANO6, CYP7B1, LIX1, HTR1D, RAB7A, OLFM4, KCNIP1, MIS18BP1, ABCA1, LOC727799, GLP2R, EVI2B, IGSF1, TTYH2, NLRP3, ARHGAP25, LIFR, PDE11A, CCDC14, HSP90AB1, SAT1, BCAS1, LOC389199,
LOC344593, WWC1, SYT10, CACNG1, TMEM47, NAT16, SLC1A2, SIGLEC10, KPNA1, PPP1R42, RHOBTB3, MYO10, MIR100HG, P2RY12, TAPBPL, BICC1, TUBB4B, PCDH9, KPNA3, ANKRD30BP2, PTGES3, SIL1, HSPA2, TMED2, AK5,
LAMA1, PRB2, SLC40A1, CCDC88A, ATP6AP2, GOLIM4, BMP6, TEK, CCDC25, SCO1, PLD1, ARL8B, RALB, MTURN, CDH19, AGPAT3, HTATIP2, RIPK2, PPP2R2B, MEST, OSBPL3, HBG2, CDH12, GSTO2, B3GNT7,
DOCK4, PROS1, REP15, IL18R1, GLRA3, FRMD4B, BASP1, AP2B1, PNPLA8, DRC10, SNX9, NAALAD2, CCN5, ASXL3, C6orf118, OR7E36P, CRIM1, SYDE2, GPR183, LRRIQ1, BCAT1, LRRCC1, EIF3J, PRKCQ-AS1, AP5S1,
LMO3, SDK2, ST6GALNAC3, GFRA1, SLC30A10, ADRA1D, DCTN1-AS1, TOMM34, PPP2R5C, B4GALT2, NKX3-1, PDCD10, ENOX1, DEMA1, LOC284072, SUN3, PRKCA, HTR2C, NCKAP5, CFAP52, CETN4P, TCP11L1, GPC4, INPP5D, RAP2A,
SLC17A8, C4orf36, KIF17, VSIG4, HSPD1, ADGRL2, RGS14, DDN, ABCC9, ATP10D, LOC339352, GLDN, SHTN1, PHF11, SLC9A9, MAOA, CCDC39, DPP10, RFX8, PARD3, KIFC3, SALL3, GLIS3, MAL, LOC729722,
GBA1, B3GALT2, ADA, DCUN1D4, CYRIB, ZNF396, IDH2, LGR5, ECE1, DLGAP2, ARNT2, MBP, EVI2A, CCDC152, SRPK2, SMURF1, ALKAL2, PTPN14, TRIM58, PDE6B, DNAJB4, SORT1, FGFR1OP2, SPR, BIRC3,
RASGRP3, TMBIM6, LRP2, MVB12B, CCL3, NECTIN3, INF2, CLIC4, COL9A1, THBS2, PITPNC1, DRD5, SOX3, ANK2, SEPTIN7, MPST, DEPDC7, SLC7A11, SEM1, PNLDC1, FIBIN, CASC2, ATP11A, PTGDS, CMKLR1,
SPTLC2, GJB3, SLC17A6, PPP6R1, CPPED1, BBS4, TRPS1, CDC50A, ARLN, CHST15, LACTB2, STXBP6, NEURL1B, PTPN11, PON3, TOX2, RELB, PHLDA1, DNAJB1, HMGB1P1, ENDOU, SURF4, CMBL, CIB1, ARHGDIB,
CNDP2, ATG9B, HIP1R, SSC4D, ZNF710, NRG3, MBOAT2, SPEF1, CACUL1, CCDC127, SERPINB8, SEC16B, FST, ALDH6A1, RAB7B, LRRC7, TMTC1, HSPH1, ANTXR2, SYTL5, PALMD, TCIM, MLEC, LINC01233, LDAH,
SCD5, CCDC90B, CLCN3, PWWP2B, OCIAD1, SYNM, SHC3, SARAF, SYNJ2, CES5A, AGBL1, SIK1, BDNF-AS, ZDHHC24, RGS22, PLEKHB1, PSRC1, KIAA0930, NECAB2, PIP4K2A, PRDM5, SLC1A1, VXN, PDP1, KLHL4,
SLC3A2, HMOX1, GFAP, SLCO1C1, NEK6, PARP4, SH3KBP1, TFEC, INSM2, SLC38A3, GRIN2B, PDE7B, GJB6, IRAG1, GSAP, SOWAHC, RHCG, SCARA3, BPIFB3, ABCC4, HEMK2, ST8SIA4, DIMT1, KCNIP3, RHPN1-AS1,
LINC00320, STAM2, DYDC2, PCDH8, RBP4, RDH10, DYSF, GLUL, NPAS3, SLIT2, PCDH15, SLC22A23, DMAC2L, CYP46A1, KCNQ3, NCAM2, TNS1, ETV6, WDR43, WDR48, PID1, SST, PRKD1, LOC145837, IQCJ,
WBP11, RLIMP3, FANCL, RTKN, RBM43, IFI44L, TMEM176A, KATNIP, NETO1, CPD, TXNDC17, GNB4, SLC12A6, SLC2A9, NLGN4Y, LGI4, SOX9-AS1, ARFGEF2, TPD52L1, LPAR1, ALCAM, CFAP251, ZMPSTE24, LRP10, IL13RA2,
CD53, ZFP36L1, CAB39, EPHB2, IPO11, ZNF503, GRIN3A, TACC1, LOH12CR2, ABR, RASGRF2, SPRED1, C1GALT1, PCDH20, PPP1R26, HSPB8, LINC00671, GREM1, INPPL1, LOC441052, NDUFAF8, TSPAN31, CMPK2, CGNL1, SLC30A9,
ZMAT4, PRDM10-DT, TOX3, STYK1, CHEK2, RFTN2, ESPL1, RTN3, FADS2, MAN2A1, CD109, MBD2, IFIH1, IKBIP, PPFIA2, OXGR1, EXOC6B, ILDR2, ACTR2, CHL1, BCAP29, ATP6V1E2, VANGL1, AJAP1, CACNA1E,
NTNG1, LRRC10B, LINC01102, PRKG2, TPPP3, LAYN, ASCL2, TOP1MT, LCE1D, ARRDC2, RAB22A, C1orf53, JAM2, LYRM9, ADGRG6, LPA, LRRC8D, KCNJ10, IFNAR1, OAS1, SUSD5, GAB1, P2RY2, PTPRF, MRPS33,
SHB, CDKN1C, DYNC1I2, SH3RF3, NDC1, HOXB13, MTA3, PLXND1, LINC00839, BCL11A, HHAT, QPRT, CHRNB2, TMEM100, ACSBG1, LRRC55, DUSP6, TMEM229A, SMAD2, JAM3, TRIM34, VSIR, AQP4-AS1, TRIM71, HSF2BP,
PRB1, SMARCA5, PREX2, BACE2, GRAMD4, DGKB, PIF1, LRRC41, FMOD, BLOC1S6, MRAS, APOC1, B3GAT1-DT, RABEP1, NRAS, FAP, SYT11, PSTK, NEK7, SHE, APC, IER5L, RASGEF1B, HTR2A, NPL,
TRIM59, CCDC170, LOXL1, LRRK2, ITPRIPL2, YWHAEP5, NPC2, LRTOMT, PRR15, PEBP1, SMAD3, WNT4, ARHGEF10, BORCS5, CTNND1, SFTPC, VSIG1, GNAL, OR7E24, KIF26A, TMEM144, ANLN, CYP17A1, TXLNB, SNX7,
NUTF2, RAB2A, ZNF516, HENMT1, STARD13, GNG10, LOC440934, KIRREL2, FSCN1, BEX1, MON1A, DPEP3, KIF2A, TRIM15, CHRM2, CPT1A, C8orf48, RGL3, C1D, VWC2L, CCR1, MRPL19, SH3BGRL2, NOTCH2, CTRB2,
CYBRD1, UBE2V2, PNMT, LINC01116, MYBPHL, TMEM44, CEBPB, TMEM232, NCBP2, USP5, CSGALNACT1, NIPA1, CDC14C, PRXL2A, ITGA6, SERPINI1, TRIM51G, SLC6A13, PRR18, PCOLCE2, WNT3, SLC43A1, ATAD2, ATXN10, GMFG,
PLAAT5, CD86, DNAJC6, ADAP2, COL25A1, BBOX1, HERC5, AGGF1, SRD5A3, MCUB, PPP2R2C, PRXL2B, MTAP, FKBP5, HS6ST3, ZNF277, TSPAN3, CSF2RA, SLC9A2, EPB41L4A, CARTPT, CHMP4B, GPM6B, PCED1B, GTPBP4,
BEND5, PPP1R11, PDCD6IP, CEBPA, MT1H, SH2D2A, NCALD, PTPRE, MINDY4, H2AX, MYRF, PDGFC, OSBPL1A, HCRTR1, ADRB1, GAB2, CBR1, TRIM5, CYB5B, ENOX2, HERC6, ALDH2, SLC30A1, PLPPR3, TEX264,
EFHC2, TMEM33, COLCA1, KIF13B, SAMSN1, TIMP2, P2RY1, MRAP, NUS1, CTXN1, CXCL12, KCTD4, IER3, VWA5A, MMP28, NHSL3, CDH6, HNRNPH2, CAST, BRD3OS, LRMDA, PPFIBP1, HMGCS1, SCUBE1, ERICH5,
FGF13, OR7E156P, PDZD8, C11orf97, SELPLG, NFE2L1, PDE4D, ST6GAL1, TRIM38, LINC01098, BLTP1, FAXDC2, ERMN, GRM5, DOCK11, CCL3L1, CHST1, SLC25A46, ANAPC15, QTRT2, ZFP69B, AADAT, TAX1BP3, DAPK1, AGRN,
SATL1, C2orf80, ENY2, CYB5D2, SACS, LIMCH1, MIPOL1, PARP9, TET2, C5orf58, LARP1, LCP2, TNNI3, ARC, LTBP4, TADA3, COL9A2, CDC14B, KIAA1549, PJA2, CD164, RBM20, CCDC71L, PRKCQ, CHRM4,
INTU, SQOR, AKIRIN1, TRIM48, FNDC3B, C20orf96, GLI3, SLC39A11, RBM34, GUCY1B1, YBX3, CHSY3, TSHZ2, ZNF593, STK32B, CA2, SAMD15, CSPG4, PTPRG, TAOK1, ENPP2, STOX1, LDOC1, SH3GLB1, SLC1A4,
PRTFDC1, FBLN5, PAWR, SH3BGRL3, HSPA1A, OPA1, ZCCHC17, NPY1R, SCOC, EXD2, ERICH2, IL10RA, TAF10, CCDC191, LRRC75A, TLR7, FGF7, IMPACT, ABHD16B, LRP4, PRKACB, AZIN1, CAPN13, APOD, OXTR,
LAMP1, TLN2, ZRANB3, VGF, CASP7, SNX1, GNAO1, PCDH10, GGTA1P, HSPA9, ZNF853, CRIPTO3, CD226, TAX1BP1, FRAS1, OR3A2, FAM229B, RLIM, RHOQ, YES1, COPB2, SYT16, ETFRF1, HHIP, MKX,
TWF1, PTPN5, FAM161B, EDA, HEPH, FAR2, GPAT2, SIGLEC11, SHISA7, TBC1D27P, DOCK10, CMIP, CPNE5, KLF4, CYP1B1, CYSTM1, ZFP36L2, VILL, EMG1, SOX21, C11orf71, HBA2, CDK5R2, DENND3, SH3BP4,
GGNBP1, PCDH19, FILIP1, QTMAN, JCAD, PEX2, RFFL, RAB31, TMEM208, ABCA8, SEPTIN10, KCNQ1, NMRAL1, RASL10B, NRSN1, FSIP1, PIERCE1, CHRFAM7A, ZZZ3, RNF13, PFDN1, CIMIP2A, FYB1, PCYT1B, MN1,
EFHD1, SLC10A4, LOC440084, HTR7P1, MMD2, PTRH1, GPATCH11, BAIAP3, DCHS2, LOC100130691, CDC42SE2, CH25H, ACRV1, SLC35F1, ABHD15, WASL, TMEFF1, MAST3, VCPIP1, MPC2, BARD1, PLP1, S1PR5, PLAAT3, TENM2,
ETNPPL, PARD3B, AASS, CAMKV, YWHAE, RGS4, WIPF1, C16orf95, FHIT, EPS15, HDAC1, ISG15, PLCE1, IFITM3, EPSTI1, SRP14P1, MAFK, AKAP13, TCF7L2, ARL6IP5, HBE1, RHOBTB1, CNIH3, ZFHX4, DDA1,
RPL26L1, PPIF, ALDH5A1, CCL2, VWA1, XAF1, LRRC34, CDKL2, IGSF3, HACD4, PDGFD, PAMR1, CABCOCO1, GLT8D2, RGS2, ENAH, CCDC85B, KY, DOCK5, DCAF12L2, KCNE4, FAM184B, SPATA13, ALB, APOC2,
TNC, GFM2, PFKFB2, HSPA4, SLC48A1, SORCS1, RNF11, ABI3BP, ATIC, EIF4G3, DMWD, AGA, CFAP20DC, NLK, CBLN4, RRP12, IFIT3, ATRNL1, ARHGAP32, RMI2, PRRG3, SOX2, TLCD5, SIRT3, LOC100132831,
CMAHP, ANHX, OMG, LETR1, CCDC68, DMRT2, BMP8B, TLR4, DUSP22, GABRG1, GPR179, ADM, NGRN, IL13RA1, CMAS, DTX3L, ACOT13, AR, SH2D5, AOAH, ENOSF1, ANO5, LDB2, AGMAT, WDR7,
TTC29, OSCP1, SEC14L5, LHFPL2, RYR3, TEX26, SPAG6, HYDIN, PLA2G4A, TAPT1-AS1, LRRC8C, SUB1, ANKRD55, HSD17B4, SCFD2, NOL6, ARHGDIA, MAPRE1, ARPC3, AGPAT1, OAF, ST13P2, CEBPE, PFDN6, TMC6,
DNAAF11, DRC8, FAM161A, MARCHF4, TMEM45A, EMX2, SREBF1, MET, RASAL2, STK32C, UROS, USP14, FBXO7, APBB1IP, HCLS1, NCAN, NEK10, PAPSS2, LOC389033, TENM3, CYLD, GRM7, EXOC5, ZBBX, VASN,
PLCG2, IL1RAP, MX2, PTP4A1, SEMG2, PPEF1, FAM162A, DYNC2LI1, PRDM11, CAPG, TMEM125, THNSL2, NOSTRIN, RBP7, CRBN, PRICKLE4, MAGT1, SPMIP8, SCARB1, ODAD2, AMFR, VPS41, HRK, TRIM49B, PPM1M,
COL4A5, CST3, ARHGAP28, ST3GAL5, PSENEN, ST13P18, SPOCK3, PEAK1, SPIN4, CD4, SPPL3, LINC-PINT, LINC00319, PADI2, CHURC1, TBC1D22A, TMC4, C3AR1, TMEM176B, YBX2, G3BP2, TEAD3, BMP8A, PTPRH, URB1-DT,
PDZD2, ARSL, FTCDNL1, WDR1, HMGN5, TPST2, PLK2, GMIP, SIPA1L2, NAV1, DNAAF1, DENND1C, NDUFAF2, LHFPL5, WLS, AP3M2, TMEM196, MYO1B, LPCAT2, CASC15, ADGRG1, CREM, MAGED4B, SHISA5, JAKMIP1,
RCAN1, ISG20, ASPA, EFL1, NECAB1, USB1, RAB6C, RHPN1, SKP1, SERPINE2, IFITM2, SYAP1, C6orf62, CNP, PRMT2IP, SMARCAL1, MT1A, GIMAP4, SHISA3, CPNE7, STAB1, OLFM2, PALM2AKAP2, COBLL1, LHX6,
DNAJC10, BHMT2, TM9SF3, OAT, PTGFRN, KCNH5, ARHGAP24, CYRIA, FAS, NEDD9, CFTR, LOC400750, LOC100130264, AEBP1, PXMP4, ELFN1, PRKAR1A, CHCHD5, GASK1B, LOC100129291, CABYR, NUDT3, ADH5, RAB5A, VSTM4,
EVX1, TTC23L, HEPACAM, MPV17L2, FNIP1, SEMA3C, CCNY, NTPCR, SEMA5A, TSGA10, APOLD1, RADX, B9D1, C12orf76, CCK, NCEH1, WDR47, FOXD1, ERBB3, WARS1, RHOT1, PMEL, KLRC1, GALNT6, GRHL2,
APP, GAS2, RSPH1, KDR, PRSS12, UBE2R2, CREG2, STAT1, NHS, FMNL2, CYP2B6, PLXNA4, MIR22HG, GRB14, LEF1, PPIB, COL9A3, AGPAT5, BEX3, LOC729680, CCDC169, NPPA, ADI1, ASAP1, ROR2,
ARL1, SSTR1, BLVRB, MYO5B, FDX2, AQP9, CMTM3, CAMK2N1, SLC39A10, SYNPO2, LIPA, MBNL1, CCDC74B, BAALC, UBALD2, THY1, NCOA4, FLRT2, KCNA6, RASAL1, FOXA2, BST2, ID1, MAN2B2, FZD4,
IFITM4P, ABITRAM, CSMD3, SPN, MYLK, NRP1, ZFHX3, POLE4, ST6GALNAC5, GAST, DRAM1, TBC1D14, UGT8, GRIP1, KRTAP19-8, DIO3OS, MEAF6, GAL3ST1, TBXAS1, AGBL4, IGFL2, LINC01260, KLF5, MACIR, TSC22D1,
WNT6, ZMAT3, SATB2, C6orf89, EGFR, DNAJC25-GNG10, FAM20A, GNL3, MIR137HG, ENPP4, IFITM1, CSPG5, STING1, GDAP1, GPD1L, PEX5L, ZNF106, FAM47C, SLC2A10, CTNNA2, APLP1, LINC03122, KCNS3, C1orf94, UHMK1,
DNAJC19, PFDN4, ATP6V1E1, ZEB1, PHLDA2, PAX1, CASTOR1, PRICKLE2, TMEM135, PLCB2, LMO1, SIPA1, SLC12A8, POLD4, RNF125, F12, OR5L2, PLPPR4, DPCD, NRARP, IL1RAPL1, CREB3L3, RBM24, P2RY13, CHMP1A,
C10orf90, ANKMY2, NRGN, UBXN8, SCCPDH, CLDN11, GNG7, PPIC, DAW1, SPSB4, HSPA13, PANX1, GPR62, NEU4, VAV2, DNAAF9, HMGB3, ARHGAP36, TMCC3, MPEG1, ACSL4, LOC646890, NOP16, ACKR3, RORB,
PROC, BCL11B, LHPP, PYCR2, LINC02716, XRCC4, LRP11, PARP8, FOLH1, RHOA, HELZ2, HSDL2-AS1, CXCL1, LOC389607, RTP4, QKI, GPATCH2, BBS12, ABCB1, DSP, CSRNP3, F13A1, FAM204A, TMEM187, ITPKB,
FERMT2, ADAD2, DNAJC15, RFX4, KIF21A, ITGA1, LOC100240735, SERTM1, RTF2, LZTS1, LASP1, LEPROT, PDLIM4, ACAN, EFCAB11, GCC2, ZNF217, SEMA5B, NORAD, GOLM2, DDX60L, LIMD2, SGCD, CPM, AHCYL2,
ABRAXAS2, C1orf122, WDFY4, BRMS1, NPY, DOCK8, SH3BGR, PTMA, NDUFS5, OCIAD2, ARHGEF4, H4C11, TXNDC5, FMN1, LRIG1, UGGT2, CORT, GPC5, SMARCA2, SLC35F2, PMP22, AKR1C3, PDK3, EIF2AK2, PACC1,
ALPK1, KCNN3, NSUN3, ATP6V1D, TAGLN2, GPR34, LINC00652, NBL1, FOXI1, SPATA4, CHRM3, ALKBH6, TLR6, WDR31, BHLHE40, CCDC91, DRC2, CTNNA1, VAX1, PACRG, RGS9BP, NPHP1, HCFC2, PCYOX1, CHORDC1,
SIK3, STARD3NL, LBH, NEK3, SPSB1, PTPRC, RAP2B, REEP5, TPPP, PGRMC1, VIM, TAF7L, RCBTB2, RARRES2, ANKRD24, CRYZ, CES1, NDUFAF3, MTMR6, CDC42EP1, FBN1, C1DP3, LCE1A, IDS, DAD1,
KPNA4, TMEM17, UBE2H, TIMP3, CHAC1, TMEFF2, LIAT1, DIAPH3, NLN, MATR3, HES4, RAB40B, DLEC1, DMRTA1, MORN2, AAGAB, AHR, CDC16, NEK11, SLC25A20, ADGRD1, CCNYL1, FAT3, DCUN1D1, TIPE3,
DOK5, LINC00689, SLC15A3, KLF2, FUOM, ASTN1, RENBP, SPP1, RAVER1, RIOX2, SERPINB2, LRRC27, ADGRA3, DPYSL3, ADCY5, ABCA9, OPRL1, FHOD3, PTGIS, PSMD13, BNIP3L, CFD, SLC25A37, HHLA2, SPA17,
LOC100129034, ZCCHC24, RASD2, RAN, ALDH1B1, ADK, CACNA1H, TNFAIP6, CDC42EP2, OPALIN, FBLN1, TP53BP2, ZNF469, PDZRN4, PLEKHG1, LINC02914, LOC100288911, NKX6-2, CCDC122, TPRG1L, NMU, LGALS8, TLR5, UQCC2, TNIP2,
ERLN, EIF5A2, PEX26, OR13C5, PPP2R2A, PDZD11, SYT5, S100Z, PNKP, CD248, TYW3, GNG12, NTN4, HOXB7, ZNF711, RPRD1A, CCDC70, RNASE1, BABAM2, TBC1D26, NME9, SHKBP1, IMP4, HMGB3P1, WASHC3,
LAPTM5, SLC6A11, ATPAF1, HTRA3, GSN, CAP1, GABRA3, ARMCX3, DLC1, FGD5, PMEPA1, CYFIP1, COPS9, COX16, GBP4, SLC5A3, RNF144B, MOCS2, CDV3, RNASET2, ACOX3, FGF2, CENPS, GHITM, KCTD17,
MTMR10, EBI3, APEX2, RAB5C, UTP25, ERF, TRPV3, VWA3A, UBE2Q2P1, ALOX12P2, ID4, TESPA1, DEPDC4, TIMM50, UPRT, CXXC4, ENGASE, HOXD1, CARD10, CDH4, MT1X, NICOL1, AGTRAP, LAMC3, CD52,
LOC399815, SC5D, ITPK1, TPM3, RGMA, DLX6, TMBIM1, POC1A, RSAD2, SLC8A3, ABCG2, GBP2, FXYD7, ATL1, ATG7, HS3ST5, TOR1AIP2, FMO4, BLOC1S1, NCKAP1L, TNFAIP2, PAPLN, DNAJA4, USH1C, METTL8,
RSPO4, MFSD6, USP43, PTCD2, TBC1D13, PFN2, HSPBP1, RIMBP2, RHBDD2, RAB8B, SYTL3, ANKRD42, SCML4, DCN, ITCH, UBA7, IRF9, ANXA4, STX7, KLHL32, PDGFRB, NEO1, PACRGL, FREM3, SPCS1,
HBQ1, CETN2, POLR3B, LOC648987, GCSH, CAVIN2, GPIHBP1, SAA1, DNAI7, GSS, MOGAT1, OR10A2, FAM81A, MITF, TSHZ3, SYNJ1, DHRS9, ZNF883, DYRK3, MAP9, GPR143, TTC39A, GSTK1, SVIP, PALS1,
CDH1, CARHSP1, ADCY2, TMEM181, TMEM53, ITGA2, MORN5, STUM, FES, CTNND2, TPP1, WBP11P1, PPP1R16B, SLFN5, ARSF, CALY, MT3, GTPBP3, FBXL7, DESI1, EEIG1, HTR1A, USP6NL, DUSP19, TBX19,
SIGIRR, GARIN1B, ATP10A, TXNL4A, EID1, NOG, TANC2, PRR5, LDB3, BIN1, ETS1, SHISA9, SLC22A3, B9D2, PRKD2, PAM, GPR12, SLCO2B1, LZIC, B3GLCT, RASL10A, LOC729739, BBS2, PLIN3, SLC7A10,
LRFN5, TIMM10B, LRRTM1, NKD2, RAB29, GLRX2, MYCN, CHST11, KYNU, IGSF6, LIPN, OR4D10, MOBP, ANKIB1, LARS2, PWWP3B, MILR1, CXADRP3, LAMA3, CCNA1, E2F3, ZFP36, DENND1A, LIMS2, BEX4,
MID1IP1, TP53TG1, CFAP90, PARP14, EXOC1, EGFL6, POMP, ARMC10P1, ROMO1, ERLEC1, STAT6, CTXN3, FANCF, RNF181, PTPRN2, SDCBP, MAN1A2, GNAQ, ATP6V0E1, CAPSL, LORICRIN, RANGAP1, DNAH6, SGK2, DNAI4,
C2CD4C, ABRACL, EGFL7, TMEM233, LRIG3, PDE4B, MAG, B3GNT2, GEM, SHISA4, PRDM16, CARD14, OCA2, AGPAT4, HRH1, DDX3Y, ABLIM2, LOC441666, LTBP1, IMPA1, APLNR, SDHAF3, UBLCP1, RPL34-DT, EEF2KMT,
PRR13, ADARB2-AS1, ARHGAP1, SPRING1, UNC5C, ZMAT2, GSKIP, GPRC5B, DLEU7, SLC2A13, ARHGAP6, NSF, CERS1, CNTNAP2, MORN3, FOXG1, ECHS1, RRP36, WNT10A, DNAL1, COQ2, FOSB, FAM149A, TTYH1, NDFIP1,
ZNRD2, GPR26, TRIM22, SLC25A48, TMED10P1, MOG, PDGFA, OVCH1, MRPS15, C2orf72, FAM174B, B3GNT6, POU2AF1, ZFYVE1, PREX1, BIN2, SRD5A1, IL34, SMIM7, LPGAT1, NEFM, LGALS2, TIMM8A, HMGB3P6, B3GAT1,
PEA15, TMED8, CIDEA, CTSS, DNAH14, DYRK4, MTIF2, MIR4435-2HG, EPB41L1, OR2M1P, SLC67A1, GHR, RRM2B, SLC13A3, ATF5, BAMBI, ACVR1C, PTPRJ, MCFD2, NIM1K, CFAP119, QDPR, ASCL1, PIEZO2, MOXD1,
LOC400099, KIAA1755, TMEM42, PDLIM5, CCDC74A, DDX60, GJD3, TXN, GJB2, DPYS, PARP12, PYY2, LINC00545, SCARNA17, ADAMTS7, SPTLC1, PEX11A, DPH3P1, FGFR3, FOLH1B, TOR1AIP1, OSBPL8, BCORP1, CREB3L2, DNAAF4,
CFAP206, PODXL, CFAP144P1, SLC44A1, LINC00654, P2RY14, MX1, ZDHHC4, RNASEH2C, PLAAT1, RYBP, UTRN, FAM162B, CD79A, CX3CL1, CCL28, CUEDC1, NDN, TMEM140, FCGR3A, MAP2, IFT22, LRRC8B, PLS3, FCGBP,
SLC19A3, GNG8, MDGA2, KCNN4, KCNA5, MFSD12, STAR, TAF13, ETFB, DIPK2B, SRP19, ENTREP1, CHEK1, RNASEL, MGC16275, GLRX3, NADK2, PLSCR1, AMN1, PTGES, SOX13, LMBRD2, EDNRA, BCHE, ANKRD18DP,
DACT3, RHOBTB2, LRATD2, ANKRD13C-DT, TSPO, MIR1915HG, NELFE, HTR3A, BTBD1, TSR1, LY86-AS1, MRPL1, PDLIM7, OTUD6A, OLFML2B, RHOQP3, SH2B3, S100A5, FECH, NDUFA3, CHADL, SAMD8, LGI3, NHLRC1, TUBB3,
CHP2, RAB36, MYOF, SEMA3B, STBD1, DCAF4, ICOSLG, GTF2F2

Set: VIIIA
